Organism: Homo sapiens
Source: Harmonizome dataset Pathway Commons Protein-Protein Interactions
Set type: interacting protein
Association: protein-protein associations from low-throughput or high-throughput protein-protein interaction data
Measurement: association by data aggregation

Genes (210):
ACIN1, AFF1, AFF4, AHCTF1, AIFM1, ANAPC1, ANAPC2, ANAPC5, BAG2, BCL6, BRCA1, BRD2, BRD4, CCAR1, CCNC, CCNH, CCNT1, CCNT2, CCT3, CCT4, CDC23, CDK11B, CDK19, CDK9, CDKN2B,
CEBPB, CHD9, CMSS1, CREBBP, CTDP1, DCD, DDB1, DDX20, DDX21, DDX31, DDX39B, DDX3X, DDX50, DDX52, DICER1, DIMT1, DNAJA1, DNALI1, DNM2, E2F1, EAF1, EAF2, EEF1A1, EHMT2, EIF4A1,
ELL, ELL2, ELL3, EP300, ERCC3, ESR1, ESR2, EXOC4, FBL, GCN1, GPN3, GTF2F1, H3C15, HAUS7, HCFC1, HDAC6, HERC2, HIF1A, HNF4A, HNRNPF, HNRNPM, HSPA1L, HSPA9, HSPD1, IPO4,
KANSL3, KAT2A, KAT2B, KPNA2, KPNA4, LMNA, LUC7L3, MAML1, MBP, MED1, MED10, MED11, MED12, MED13, MED13L, MED14, MED15, MED16, MED17, MED18, MED19, MED20, MED21, MED22, MED23,
MED24, MED25, MED26, MED27, MED28, MED29, MED30, MED31, MED4, MED6, MED7, MED8, MED9, MSH6, MYBBP1A, MYC, NIPBL, NOC4L, NOL8, NOLC1, NONO, NOP56, NOP58, NOTCH1, NPM1,
NRIP1, NUMA1, P3H1, P4HB, PARP1, PNN, POLR2A, POLR2B, POLR2C, POLR2D, POLR2E, POLR2F, POLR2G, POLR2H, POLR2I, POLR2J, POLR2K, POLR2L, PPIG, PRP4K, PRPF19, PTBP1, RANGAP1, RBM39, RECQL5,
RNPS1, RPAP2, RSL1D1, RUVBL1, SGCG, SMAD1, SMAD2, SMAD3, SMAD4, SMAD5, SMARCA2, SMARCA4, SMARCB1, SMARCC1, SMARCC2, SMARCD1, SMC1A, SMC3, SMC4, SMN2, SNRPD1, SREBF1, SREBF2, SRSF3, SUZ12,
TADA2A, TAF1, TAF10, TAF11, TAF13, TAF15, TAF2, TAF3, TAF4, TAF4B, TAF5, TAF6, TAF7, TAF8, TAF9, TARDBP, TBP, TCEA1, TCOF1, THRA, THRAP3, TMLHE, TMPO, TOP1, TP53,
TRMT112, TRRAP, TTN, U2SURP, UBB, UBR5, UBTF, ZBTB9, ZCCHC10, ZNF281

Gene list: CDK8
cyclin-dependent kinase 8. The protein encoded by this gene is a member of the cyclin-dependent protein kinase (CDK) family. CDK family members are highly similar to the gene products of Saccharomyces cerevisiae cdc28, and Schizosaccharomyces pombe cdc2, and are known to be important regulators of cell cycle progression. This kinase and its regulatory subunit cyclin C are components of the RNA polymerase II holoenzyme complex, which phosphorylates the carboxy-terminal domain (CTD) of the largest subunit of RNA polymerase II. This kinase has also been shown to regulate transcription by targeting the CDK7/cyclin H subunits of the general transcription initiation factor IIH (TFIIH), thus providing a link between the 'Mediator-like' protein complexes and the basal transcription machinery. [provided by RefSeq, Jul 2008] (NCBI Entrez Gene Database, 1024)
Link: http://www.ncbi.nlm.nih.gov/gene/1024
